# PBMC-L3-Naive Regulatory T

Organism: Homo sapiens
Source: Enrichr library Azimuth 2023
Set type: marker genes of a cell type
Resource: https://azimuth.hubmapconsortium.org/

Genes (9):
C12orf57, CCR7, CD4, FOXP3, IL2RA, LDHB, LEF1, TOMM7, TRAC
